PMC4392212-gutjnl-2013-306620-s9.pdf-7-ZNF331 ZNF331
Homo sapiens, Enrichr library Rummagene transcription factors

Study: PMC4392212
Set type: gene sets mined from supplementary tables of open-access papers
Resource: https://rummagene.com/

Genes (41):
- KIFC3 (kinesin family member C3)
- KIRREL2 (kirre like nephrin family adhesion molecule 2)
- MTCL1 (microtubule crosslinking factor 1)
- ALG3 (ALG3 alpha-1,3- mannosyltransferase)
- SMIM15 (small integral membrane protein 15)
- REV3L (REV3 like, DNA directed polymerase zeta catalytic subunit)
- FOXP1 (forkhead box P1)
- ADAM7 (ADAM metallopeptidase domain 7)
- MRPL37 (mitochondrial ribosomal protein L37)
- NOS3 (nitric oxide synthase 3)
- OR51I1 (olfactory receptor family 51 subfamily I member 1)
- XYLT1 (xylosyltransferase 1)
- ARID1A (AT-rich interaction domain 1A)
- TRPC4 (transient receptor potential cation channel subfamily C member 4)
- MICU2 (mitochondrial calcium uptake 2)
- LRRC4C (leucine rich repeat containing 4C)
- APOL2 (apolipoprotein L2)
- GATAD1 (GATA zinc finger domain containing 1)
- PLBD1 (phospholipase B domain containing 1)
- OR4C46 (olfactory receptor family 4 subfamily C member 46)
- SYT9 (synaptotagmin 9)
- CNTN4 (contactin 4)
- APOL1 (apolipoprotein L1)
- UTP14C (UTP14C small subunit processome component)
- ZNF280B (zinc finger protein 280B)
- SPATA32 (spermatogenesis associated 32)
- LHCGR (luteinizing hormone/choriogonadotropin receptor)
- CABIN1 (calcineurin binding protein 1)
- CDH7 (cadherin 7)
- NAALAD2 (N-acetylated alpha-linked acidic dipeptidase 2)
- FOXP2 (forkhead box P2)
- TMEM40 (transmembrane protein 40)
- UTP14A (UTP14A small subunit processome component)
- CDH8 (cadherin 8)
- LSAMP (limbic system associated membrane protein)
- RELN (reelin)
- NCKIPSD (NCK interacting protein with SH3 domain)
- MTMR9 (myotubularin related protein 9)
- CNTN3 (contactin 3)
- NRXN3 (neurexin 3)
- WNT7A (Wnt family member 7A)
